central tolerance induction
Bos taurus, Gene Ontology annotations

Tolerance induction in the central lymphoid organs: the thymus and bone marrow.

Identifier: GO:0002508
Parent terms: is a tolerance induction
Child terms with annotated genes: central tolerance induction to self antigen (1)
Aspect: biological process
Evidence codes: IEA electronic annotation

Genes annotated directly (1):
- FOXJ1 (forkhead box J1): involved in, IEA

Further genes annotated to more specific terms (1):
AIRE
